superoxide metabolic process
Rattus norvegicus, Gene Ontology annotations

The chemical reactions and pathways involving superoxide, the superoxide anion O2- (superoxide free radical), or any compound containing this species.

Identifier: GO:0006801
Synonyms: oxygen free radical metabolic process; oxygen free radical metabolism; superoxide free radical metabolic process; superoxide free radical metabolism; superoxide metabolism
Parent terms: is a reactive oxygen species metabolic process
Child terms with annotated genes: removal of superoxide radicals (17); superoxide anion generation (21)
Aspect: biological process
Evidence codes: IBA biological aspect of ancestor; IDA direct assay; IEA electronic annotation; IMP mutant phenotype; ISO sequence orthology; ISS sequence or structural similarity; TAS traceable author statement

Genes annotated directly (16):
- Aox3 (aldehyde oxidase 3): involved in, IDA PMID:17353002
- Ccs (copper chaperone for superoxide dismutase): involved in, IEA
- Cyb5r4 (cytochrome b5 reductase 4): involved in, IBA; ISO
- Cyba (cytochrome b-245 alpha chain): involved in, IDA PMID:15322091; IMP PMID:8798532; IEA; ISO
- Cybb (cytochrome b-245 beta chain): involved in, IEA; ISO
- Nos2 (nitric oxide synthase 2): acts upstream of or within, ISO | involved in, ISS
- Nox4 (NADPH oxidase 4): involved in, IDA PMID:15322091; IMP PMID:15322091; IEA; ISO
- Noxa1 (NADPH oxidase activator 1): acts upstream of or within, ISO | involved in, ISS; IEA; ISO
- Nqo1 (NAD(P)H quinone dehydrogenase 1): involved in, IMP PMID:17901563
- Nrros (negative regulator of reactive oxygen species): involved in, ISO
- Sh3pxd2a (SH3 and PX domains 2A): involved in, ISO
- Sh3pxd2b (SH3 and PX domains 2B): involved in, IEA; ISO
- Slc1a1 (solute carrier family 1 member 1): involved in, ISO
- Sod1 (superoxide dismutase 1): acts upstream of or within, ISO | involved in, IDA PMID:10640619; IDA PMID:12514262; TAS PMID:2703531; IEA; 2 more
- Sod2 (superoxide dismutase 2): acts upstream of or within, ISO | involved in, IEA; ISS; ISO
- Sod3 (superoxide dismutase 3): involved in, IEA

Genes annotated directly: acts upstream of or within, ISO (4):
- Noxo1 (NADPH oxidase organizer 1)
- Immp2l (inner mitochondrial membrane peptidase subunit 2)
- Naglu (N-acetyl-alpha-glucosaminidase)
- Cbs (cystathionine beta synthase)

Shown not to apply (1):
- Nrros : involved in, ISS; ISO

Further genes annotated to more specific terms (25):
Mt3, Ncf1, Ncf2, Duox1, Rac2, Duox2, Prdx1l1, Nos3, Abcc1, Atp7a, Mpo, Tafa4, Edn1, Nox3, Rac1, Prdx1, Park7, Ncf4, Prdx2, Nox1, Mb, Fancc, Apoa4, Cygb, Prg3
